Disease: retinitis pigmentosa 81
Species: Rattus norvegicus
Database: Rat Genome Database disease ontology annotations
Description: A retinitis pigmentosa that has material basis in homozygous mutation in the IFT43 gene on chromosome 14q24.
Identifier: DOID:0080292
Synonyms: RP81
Parent terms: is a autosomal recessive disease; is a retinitis pigmentosa
Evidence codes: ISO sequence orthology

Genes annotated directly (1):
- Ift43 (intraflagellar transport 43): ISO from OMIM; ISO from ClinVar PMID:16199547
